# ether biosynthetic process

Organism: Saccharomyces cerevisiae S288C
Source: Gene Ontology annotations
Aspect: biological process
Evidence codes: IGI genetic interaction; IMP mutant phenotype

The chemical reactions and pathways resulting in the formation of ether.

Genes annotated directly (2):
- ATF1 (alcohol O-acetyltransferase): involved in, IGI with ATF2 PMID:12957907; IMP PMID:12957907; IMP PMID:23200656
- ATF2 (alcohol O-acetyltransferase): involved in, IGI with ATF1 PMID:12957907

Identifier: GO:1901503
Synonyms: ether anabolism; ether biosynthesis; ether formation; ether synthesis
Parent terms: is a biosynthetic process
